Organism: Rattus norvegicus
Source: Alliance of Genome Resources disease annotations
Evidence codes: IEA electronic annotation

Associated genes (1):
- Tmtc4 (transmembrane O-mannosyltransferase targeting cadherins 4): implicated via orthology, IEA based on TMTC4 (Hsa), Tmtc4 (Mmu)

Disease: autosomal recessive nonsyndromic deafness 122
An autosomal recessive nonsyndromic deafness characterized by postnatal onset of sensorineural hearing loss, affecting high frequencies first and progressing to deficits in all frequencies, that results in deafness by the second or third decade and has material basis in compound heterozygous mutation in the TMTC4 gene on chromosome 13q32.
Identifier: DOID:0070669
Synonyms: DEAFNESS, AUTOSOMAL RECESSIVE 122; DFNB122; HEARING LOSS, AUTOSOMAL RECESSIVE 122
Parent terms: is a autosomal recessive nonsyndromic deafness
